mitochondrial outer membrane translocase complex
Mus musculus, Gene Ontology annotations

A large complex of the mitochondrial outer membrane that mediates transport of proteins into all mitochondrial compartments.

Identifier: GO:0005742
Synonyms: mitochondrion outer membrane translocase complex
Parent terms: is a outer mitochondrial membrane protein complex
Child terms with annotated genes: SAM complex (5); TOM complex (3)
Aspect: cellular component
Evidence codes: IBA biological aspect of ancestor; IEA electronic annotation; ISO sequence orthology; ISS sequence or structural similarity

Genes annotated directly (8):
- Tomm22 (translocase of outer mitochondrial membrane 22): part of, IBA; ISO; IEA
- Tomm20 (translocase of outer mitochondrial membrane 20): part of, IEA; IBA
- Tomm7 (translocase of outer mitochondrial membrane 7): part of, IEA; IBA; ISO
- Tomm6 (translocase of outer mitochondrial membrane 6): part of, IEA
- Tomm5 (translocase of outer mitochondrial membrane 5): part of, IEA; ISS; IBA; ISO
- Tomm40l (translocase of outer mitochondrial membrane 40-like): part of, IBA; ISO
- Tomm40 (translocase of outer mitochondrial membrane 40): part of, IBA; ISO; IEA
- Tomm20l (translocase of outer mitochondrial membrane 20-like): part of, IEA; IBA

Further genes annotated to more specific terms (7):
- Mtx3 (metaxin 3)
- Samm50 (SAMM50 sorting and assembly machinery component)
- Mul1 (mitochondrial ubiquitin ligase activator of NFKB 1)
- Dnajc11 (DnaJ heat shock protein family (Hsp40) member C11)
- Trabd (TraB domain containing)
- Mtx2 (metaxin 2)
- Mtx1 (metaxin 1)
